Organism: Escherichia coli K-12
Source: Gene Ontology annotations
Aspect: molecular function
Evidence codes: IDA direct assay

Genes annotated directly (2):
- dctA (C4 dicarboxylate/orotate:H(+) symporter): enables, IDA PMID:5999
- dauA (aerobic C4-dicarboxylate transporter DauA): enables, IDA PMID:23278959

GO term: L-aspartate transmembrane transporter activity
Enables the transfer of L-aspartate from one side of a membrane to the other. L-aspartate is the anion derived from aspartic acid.
Identifier: GO:0015183
Parent terms: is a acidic amino acid transmembrane transporter activity; is a L-amino acid transmembrane transporter activity; is a C4-dicarboxylate transmembrane transporter activity
